Disease: myeloid neoplasm
Species: Danio rerio
Database: Alliance of Genome Resources disease annotations
Description: A bone marrow cancer that is formed of any one of the bone marrow cells belonging to the granulocytic (neutrophil, eosinophil, basophil), monocytic/macrophage, erythroid, megakaryocytic and mast cell lineages.
Identifier: DOID:0070004
Synonyms: myeloid malignancy; myeloid tumor; myeloproliferative disorder; myeloproliferative disorders
Parent terms: is a bone marrow cancer
Child terms with annotated genes: chronic neutrophilic leukemia (1); erythroleukemia (1); myeloproliferative neoplasm (35); thrombocytosis (15); myelofibrosis (30); myelodysplastic/myeloproliferative neoplasm (18); chronic myeloid leukemia (93); Leukemoid Reaction (2); multiple myeloma (113)
Evidence codes: IEA electronic annotation

Associated genes (14):
- cd36 (CD36 molecule (CD36 blood group)): marker via orthology, IEA based on CD36 (Hsa)
- f3b (coagulation factor III, tissue factor b): marker via orthology, IEA based on F3 (Hsa)
- gfi1b (growth factor independent 1B transcriptional repressor): marker via orthology, IEA based on GFI1B (Hsa)
- mecom (MDS1 and EVI1 complex locus): implicated via orthology, IEA based on MECOM (Hsa)
- fgfr1a (fibroblast growth factor receptor 1a): implicated via orthology, IEA based on FGFR1 (Hsa)
- jak2a (Janus kinase 2a): implicated via orthology, IEA based on JAK2 (Hsa)
- mthfr (methylenetetrahydrofolate reductase (NAD(P)H)): implicated via orthology, IEA based on MTHFR (Hsa)
- f3a (coagulation factor III, tissue factor a): marker via orthology, IEA based on F3 (Hsa)
- fgfr1b (fibroblast growth factor receptor 1b): implicated via orthology, IEA based on FGFR1 (Hsa)
- gpx1a (glutathione peroxidase 1a): implicated via orthology, IEA based on GPX1 (Hsa)
- jak2b (Janus kinase 2b): implicated via orthology, IEA based on JAK2 (Hsa)
- gpx1b (glutathione peroxidase 1b): implicated via orthology, IEA based on GPX1 (Hsa)
- cbl (Cbl proto-oncogene): implicated via orthology, IEA based on CBL (Hsa)
- etv6 (ETS variant transcription factor 6): implicated via orthology, IEA based on ETV6 (Hsa)

Further genes annotated to more specific terms (211):
abcb4, abcc2, abcg2a, abcg2d, abl1, ace, agt, akap12a, akap12b, akt1, apoea, apoeb, asxl1, b2m, bcl2l1, bcl2l10, bcr, calr, calr3a, casp6a, casp6b.1, casp6b.2, cbx7a, cbx7b, ccn1,
ccnd1, ccnd2a, ccnd2b, ccnd3, cd28, cd40, cd40lg, cd86, cdc42, cdc42l, cdkn1ba, cdkn1bb, cdkn2, cfhl2, cfhl5, chordc1a, chordc1b, cpb2, crkl, csf3r, cyp1a, cyp2y3, cyp3a65, cyp3c1, cyp3c3,
cyp3c4, ddx41, dido1, dis3, dnmt1, dnmt3aa, dnmt3ab, dnmt3ba, dnmt3bb.1, dnmt3bb.2, dnmt3bb.3, dsg2.1, dsg2l, e2f1, eng, ephx1, ephx5, epor, ercc1, ercc2, ezh2, fas, faslg, fgfr3, fgg,
flt3, fto, gab2, gata1a, gata1b, gfi1aa, gfi1ab, gpx3, gsr, gstm.1, gstm.2, gstp1.1, gstp1.2, gstt1a, gstt1b, hes1, hk1, hmox1a, hmox1b, icam3, igf2r, il10, il1b, il1fma, il4r.1,
im:7151449, irf4a, irf4b, irf4l, irf8, jak3, kdm6al, kmt2a, kras, lig4, mafa, mafb, mdm2, meis1a, meis1b, meis2a, meis3, met, mhc1uba, mhc1uma, mhc1zba, mhc1zca, mhc1zda, mhc1zea, mhc1zfa,
mhc1zja, mhc2d8.45b1, mhc2daa, mhc2dab, mhc2dbb, mhc2dcb, mhc2dga, mhc2dgb, mir150, mpl, mtr, mtrr, myb, myca, mycb, ncor2, ncstn, nf1a, nf1b, nfkbiaa, nfkbiab, nono, notch2, nox1, nqo1,
nras, pdgfrb, pecam1a, pecam1b, pknox1.1, pknox1.2, pknox2, polr1g, pon1, ptpn11a, ptpn11b, ranbp2, rbp1.1, rbp1.2, robo1, setbp1, sh2b3, si:busm1-194e12.8, si:ch211-114c12.5, si:ch211-226m16.2, si:ch73-54f23.4, si:dkey-219e21.2, si:dkey-91m11.5, si:zfos-411a11.2, sipa1,
smad4a, smad4b, sod2, sparc, spp1, srsf1a, srsf1b, stat5a, stat5b, tcn2, tert, tet2, tfr1a, tfr1b, tgfb1a, tgfb1b, thpo, tnfa, tnfb, tnfrsfa, tp53, tyms, usp15, vcam1a, vcam1b,
vegfaa, vegfab, vwf, xdh, xrcc1, xrcc3, xrcc4, xrcc5, zgc:123107, zgc:194990, zmp:0000001138
